primitive heart tube
Danio rerio, FishEnrichr library Phenotype GeneRIF

Set type: genes linked to the term through PubMed papers that mention both

Genes (17):
192346 add3a aqp8a.1 bmp4 ctnnb1 gna13b leo1 mef2ca mef2cb meis1b paf1 s1pr2 spns2 tal1 tbx1 tbx2b tbx5a
